Organism: Homo sapiens
Source: Harmonizome dataset COMPARTMENTS Text-mining Protein Localization Evidence Scores
Set type: cellular component
Association: protein-cellular component associations from automated text-mining of biomedical literature
Measurement: association by text-mining

Genes (11):
PKD2 PKD1 PKHD1 GIPC1 IFT88 PKD1P6 TBK1 NFIC NFIX RUNX2 TTN

Set: polycystin complex
A stable heterodimeric complex composed of polycystin-1 and polycystin-2. (Gene Ontology, GO_0002133)
